GO term: dol-P-Man:Man(1)GlcN-acyl-PI alpha-1,6-mannosyltransferase activity
Species: Sus scrofa
Database: Gene Ontology annotations
Description: Catalysis of the transfer of an alpha-D-mannosyl residue from dolichol-P-mannose to Man(1)-GlcN-acyl-PI, forming an alpha-(1->6)-D-mannosyl-D-mannose linkage. This transfers the second mannose to the GPI precursor.
Identifier: GO:0120563
Synonyms: glycosylphosphatidylinositol-mannosyltransferase II activity; GPI-MT-II activity
Parent terms: is a alpha-1,6-mannosyltransferase activity; is a GPI mannosyltransferase activity
Aspect: molecular function
Evidence codes: IBA biological aspect of ancestor

Genes annotated directly (1):
- PIGV (phosphatidylinositol glycan anchor biosynthesis class V): enables, IBA
